# BHLHE40 GM12878 HG19

Organism: Homo sapiens
Source: ChEA3, ENCODE ChIP-seq library
Content: genes bound by the factor in one ENCODE ChIP-seq experiment

Putative targets (1820):
POLR2C, SLC43A2, SDC1, RPL36, ZSWIM4, PTBP1, KBTBD8, E4F1, IMPDH2, MIR4519, RNGTT, RDM1, CCR10, GPATCH8, VPS37C, MED4, RHEBL1, ACCS, PON2, MSC, PYCR3, MAK16, LUZP1, GPR180, PPP1R2,
SLC25A4, MRPS21, ESCO1, NPHP3-AS1, DARS2, SMPD2, CD74, MFSD2A, CTSH, NARS2, RLF, DCTN1, GFOD3P, HIBADH, SNIP1, GPATCH4, FANCE, SEC14L2, ARL2-SNX15, SCML2, MED25, KARS1, SLC9C1, OAZ2, GAK,
ZNF737, MBTD1, SIRT6, JCHAIN, EXOSC10, THAP6, SLC7A5P1, RCN1, NOD1, SERINC3, YME1L1, TAB1, CEP57, ERCC3, ACAD11, EBP, EID2, ZNF862, CENPU, YBEY, MTMR8, GIT2, MVD, ARHGAP45, ABTB1,
ZBTB48, IDS, ZNF485, TRIM55, EIF2D, MAPKBP1, MRPL43, HNRNPM, UBLCP1, TNFRSF10B, SNX11, ABHD2, AP5M1, IL3RA, ZNF839, ABCA1, STEAP1B, DNAJC28, TMEM168, RAB3A, RPL14, CC2D1A, SART1, APBA3, EHD3,
MRPL3, HLA-DQA1, IGF2BP1, LSM4, NUP98, UBB, MAP2K4, RUNDC1, TRANK1, LUC7L3, TERF2, ADAP1, KCTD12, TNFRSF13C, VPS29, CCDC66, TTC31, MDH2, ZNF461, KRCC1, MOAP1, GET1, PGPEP1, SNHG11, VMA12,
TCEAL8, SOCS4, CDKN1B, CNKSR3, EIF2B1, MTRF1, TMEM25, SLC25A40, MAST1, CLTB, GUSB, ABHD4, ZNF587, SGSM3, LPGAT1, NDUFAF2, YJU2, BCLAF1, PAK1IP1, ZNF559-ZNF177, FAM204A, DENND1B, TAPBPL, RNF141, TRAFD1,
FAAH, TPD52L2, AGA, API5, COX10, PIGC, ABHD17A, FASTKD5, CPT1A, YWHAEP7, PARP11, FARP2, ORMDL1, MSRB2, DNMT3A, RWDD4, LAP3, MMUT, OPLAH, PCBD2, TRMT1, FRMD6-AS1, TOR1B, RFX2, TRAPPC2L,
NUMB, LTC4S, IFT80, MED28, ZNF18, COQ10B, PXT1, HSP90AA1, ZNF771, RP9P, ZFP2, ZNF85, TAB2, CHST10, LARS1, FIBP, IL17RA, UQCRC1, PEG10, BBS7, FHIP2B, M6PR, KIF18A, FAM184B, CDK19,
YWHAE, PUF60, ARMCX5-GPRASP2, AKIRIN2, NEU1, POLR2D, TSLIG3A, GRK6, BLOC1S2, IQCC, EVC2, DPP7, SEM1, GPRC5A, POLR2F, CDC27, AAGAB, FCRLA, BBS2, ADCK5, ALAS1, ACSF3, ATP6V1G1, RRP8, PLAAT4,
ACRBP, BEX2, TMEM59, TACO1, ELOC, GRB2, PABPC4, TSFM, G6PC3, RC3H2, PRKAG1, NECAP1, MOSPD2, ZNF563, MAP3K14, ZMYM1, KCNA6, RPUSD2, PRORSD1P, BAG5, NUDCD2, PHF6, ILDR1, ATP5F1C, TMC8,
SPRY4, TBC1D8, HECA, ABAT, TSEN15, CNPY4, P2RY11, RGPD8, DHDDS, KDM4C, CTSB, UBOX5, NDUFV1, CRBN, TRAM1, ZNF211, PADI2, HAAO, SLAMF8, ZNF322, CASKIN1, AFG2B, ADSS2, IQCE, MRPL46,
MRPL38, IFT22, BOLA3, HAUS5, EEF2KMT, MCPH1, TBC1D2, MIR4437, CUL3, IK, MFHAS1, NPRL3, HYOU1, TMEM116, TRAPPC8, TERF2IP, CYTH4, SEPSECS, ZNF33B, MON1B, ZDHHC16, LBX2, PSMD9, UBE2B, RBM41,
CECR3, MRPL12, ABCA7, H4C6, SLC50A1, MAFF, MIR1281, STAG2, ILKAP, PEX19, RANBP6, EAF2, TGM2, MRPS25, ZNF79, RUBCNL, F11R, ABCF3, MTFR1L, NXT1, HOMER3, UBL3, COASY, TONSL, TICAM1,
BDNF-AS, SERAC1, KIF20B, CLEC16A, TAPT1-AS1, MIER3, SLC25A29, C1RL, TRIP12, DUSP15, PRPSAP1, POLG, COPE, NDUFAB1, ZBTB43, ACOX1, PSD4, COX16, ZNF91, ATP6V1H, HIRA, MGAT2, RASSF2, GDAP2, ARMC6,
FTO, AP5Z1, UQCRB, PAPOLA, PTCD1, POLE4, CD63, BRAP, KIAA1958, ESR1, JUNB, FCMR, ZNF395, BTN2A3P, ZNF696, ALKBH3, KRTCAP2, BIN3, SPTSSA, MIMS1, UBE2L3, EXOSC3, GMFG, PIK3R5, NCOR1,
MIR4515, RMRP, SPSB1, ITGB3BP, XRCC5, QKI, THAP11, KIAA1586, TCEAL9, NIPSNAP3B, PNKP, MOCS3, MAP4K5, GPALPP1, CFAP57, ATG14, SMAP2, GINS4, SIKE1, SHPRH, FBXL15, ZNF513, POLD2, PLPP6, HMGN1,
WDFY1, S100Z, RNF185, ASL, ANKRA2, UBE2E1, THUMPD1, ARHGAP30, MRPL18, EIF2B4, GEMIN8, SH3RF1, WNT11, MIR611, METTL18, PPP1CB, ARL8B, IGHMBP2, SH3BGR, MOGS, TRIM35, TMX4, UBL5, G2E3, CD81,
B3GAT3, ATIC, KCNJ11, CENPQ, NOB1, SH2D2A, SGPL1, STARD3NL, LIPA, SPATC1, CHCHD5, RPE, ZSCAN16, HLA-E, IFI44L, DRC9, VPS41, CSNK1D, WDR6, LARP4, CDKN1C, PAQR7, RRP1, CCP110, BTN2A1,
EARS2, CCT6B, FAM66B, VPS50, STAM, NEUROG2, UTP14A, POLR3C, GET3, CDC26, SEC61A1, CAMK4, LACTB, EXOC3, SLC5A3, MMACHC, SELENOP, CHD9, SUCLG1, ZNF763, ENTREP3, URGCP, CRTC1, NDUFA2, VDAC3,
DPY19L2, ESF1, ATG2B, ENO1-AS1, CALHM2, MINDY1, MMAB, DGUOK, ASB1, MAN2A1, NFRKB, SPINK2, SNRNP48, LOH12CR2, PURB, CLCN7, ZNF493, CCL3, NOTCH2NLA, CUEDC2, FLT3LG, ATF6B, TSPAN14, AXIN1, STK36,
CYB561D2, APBB1IP, DPY19L4, CCT6A, SF1, NAA35, VTI1B, PAK1, TUT1, SNX29, SLC11A2, ALS2, SAFB2, TUBB4A, TMEM183BP, SLC7A11, TSC22D3, GPAM, RAB20, STAG1, NTRK2, PAFAH1B2, COG7, ACOT13, IQGAP3,
ZBTB49, FDX2, GSTM4, POLR2I, BSN-DT, DNAJC10, APIP, PIK3C3, CHD7, KLF15, TMEM41B, CDS2, KAT7, KIF21B, RCHY1, MACROD1, KLHL23, SLC36A1, SOCS2, GNB4, RAD1, RPS6KB2, NCAPD3, ZNF740, ZW10,
JRK, HNRNPUL1, XPO5, OGDHL, LIN7B, TOB2, RSRC2, XRCC4, CFAP36, HCCS, TM9SF2, BTBD3, RPIA, PIP4K2C, NPSR1-AS1, POGK, TMED10, GPR108, ATP2C1, DUSP11, WDR82, SLFN11, ARL6IP4, LSM3, TJAP1,
DNAJC17, MPHOSPH6, EMG1, DGCR6, RTL8A, LAMP3, ZCRB1, VCF1, SRRM1, TMEM126B, HAUS2, DNAJC14, STAG3L4, TIGD3, PEDS1-UBE2V1, CCDC51, UBR7, ZNF480, GOT1, POLR1H, ZNF284, IFT38, KIDINS220, TCEANC, ALDOA,
RGMB, ICAM3, DDX47, SFXN3, GALNT4, TNFAIP1, WDR89, IRAK1, CFAP58, CLCN6, HEXA, MARCHF8, CTDSPL2, GTSE1, TUBA1C, SDAD1, TTLL9, RHOT2, GON4L, CFL1P1, CXCR3, MRPL39, BAG4, AARSD1, MOB1A,
MARCHF3, WDTC1, CRK, GUSBP1, NXF1, WDR24, PWP2, C1D, NPY1R, ST7-OT4, RNF10, ZNF107, MTMR12, MRPL20, ZKSCAN3, FGD2, MRPS6, ACBD3, MSH6, DOCK4, POLR2J3, SLC25A6, SEPTIN7, HSD17B10, MRPS11,
COMMD1, SCRN3, POMP, ZNF767P, MCOLN1, ARHGAP20, NMD3, VPS33A, BPGM, MCL1, ANXA4, BCS1L, TBL2, ZDHHC23, SENP7, TRAF3, MRPS33, NT5DC3, TGFB1, TCP11, KDELR2, SCFD1, TTC14, PSMG3-AS1, DDX19A,
RPS3, ARSG, LDB1, PBLD, ZNF776, OGFOD1, TMEM67, THUMPD2, RPL17, AARS1, GNPAT, S100A13, NKAPP1, IDH3A, MATCAP1, SLC25A53, SUGT1, MIGA1, DNAI2, LRPAP1, CTDSP1, KLHL2, MYBPC2, CSRP1, SPTAN1,
DNAJC8, TAGAP, NFATC2IP, ITGAL, SRF, CBR1, ERLEC1, SBDS, DPH7, UGGT1, NHLRC3, FBXO28, CD52, POU2F2, NOTCH2, TTC4, PYCR2, ECHDC1, FBXO42, ATG10, DACT1, PFKM, ZNF473, NKG7, SLC38A7,
WDR55, NCKAP1L, DOCK8, D2HGDH, TMEM186, ATG4B, POM121C, PALM3, IL1RAP, ZNF408, ACO1, RPL24, CATSPER2P1, CPSF7, MRPS17, EIF2AK3, ATF7IP2, ARMC9, ENOX2, SP140, OTUD5, IRAK3, MTFR1, DIAPH3, WDR3,
RGL2, PECR, ORC3, HSBP1, ELOVL7, CRTC2, AZIN1, IFT56, SIN3B, MECR, MED17, TSC22D4, DDX20, BBS5, MIR100HG, NOL6, ZNF501, AXIN2, SDHC, CTCF, SRA1, ZNF132, SNHG8, FKBPL, FLAD1,
ZFAND2A, BFAR, PEX11A, METTL2A, SEC23A, EXOC2, RPL9, DEDD, LRRC40, RPL11, OAT, RBM15B, CRLS1, SELENOT, FAAH2, LDLR, MYSM1, TNFSF9, NARS1, PRKCSH, SSU72, ACAP1, NIPA2, ZBTB26, ADAM10,
TCF25, USP2, VAV2, NFATC3, SRPK1, SAMD13, FANCC, TRMT6, ADGRD1, EIF4EBP2, IL2RA, KCTD18, ANO9, UBE4B, FAM168B, FOXRED2, INSM2, CCDC39, TMEM179B, SEMA7A, PIK3R3, YOD1, ZNF680, MAGEF1, RPAIN,
ZRANB3, SPATA7, SLC7A5P2, ZNF324B, SLC52A2, PRIM2, PPP1CC, CPE, IARS1, NUP62CL, PCDHGC3, PLXNB2, SPAG8, ASB8, CALB2, NTAQ1, ATP6V0E1, PDCD11, ETFA, E2F4, SUOX, PPDPF, EFCAB11, FKBP1A-SDCBP2, NAE1,
NAXD, USO1, USP39, ETNK1, CIRSR, CKAP4, ABCA2, RBM34, ENDOD1, ELOVL5, EGR4, MRPL45, PRELID3A, GALE, RCC1L, KTN1-AS1, MLKL, CUL4A, CDK5RAP1, RARS2, IGFLR1, FBXO31, ORMDL3, PPP6C, GMIP,
GDE1, OR2L13, PES1, CCNB1, REEP5, SAMM50, LRRC8B, TNFRSF18, SUPT5H, SUN1, PARN, PLPP5, SUGP2, SNHG6, PTDSS1, FRG1, PCCA, GORASP1, LRRC57, SASH1, SLC26A2, MRM1, FUCA1, ATOX1, PSMG3,
PLA2G2D, MAPK3, UBE4A, SCRN2, TMEM158, TMEM232, BAX, PLS1, ABCB6, LINC00339, ZNF276, BAP1, ZDHHC4, ZNF468, VPS37B, EPHB1, CAPN5, TRUB1, PRPF4, IDUA, TOR1AIP2, ELK3, DHX57, ZNF708, POP5,
DHX37, MRPL45P2, DIMT1, CRLF3, ZNF791, GLRX3, TSPYL4, RABL2A, PSMD6, FGGY, ST13, PTGIR, ECI1, SMS, IAH1, ZNF669, APTX, PLEKHA1, MRPL21, FTCDNL1, TIMP1, NUP54, TRIAP1, MID1IP1, CHML,
NOL9, EEF1G, FAM111A, IGBP1, NPC2, STAT4, PDCD5, MPST, WASHC2C, TCEA1, BRIX1, PIK3IP1, YIPF3, ZCCHC4, SNX16, DSTYK, REPIN1, PSMA7, TAF1A, SBNO2, OSBPL11, ABR, RICTOR, STAT1, DNASE2,
LHFPL1, EFCAB7, RNF144A, NLRP1, EPN1, MRPS35, HSD17B7P2, EOMES, GPR18, EIF3D, HMGCS1, UBE2G1, MRM2, TMEM53, SERPINB9, RFX5, SH2D3C, ZNF410, NHLRC4, ZNF761, ERMAP, FBXW7, MARS1, CFAP53, TXLNA,
SNX9, FBXO21, ATG4C, PI4KA, CBX1, XPC, SLC3A2, ZNF593, RBBP8, GPR171, SMU1, SUMF1, INVS, ATG16L1, GHITM, TMSB10, MED18, SLC30A9, HPS1, BRK1, HNRNPA1L2, RNF121, PIGL, MRPS26, EXTL3,
RPL29, RARA, LRIG3, LLPH, NSMF, ATP6V0C, TUBGCP3, ANKRD34A, NRDC, ZNG1C, AKR1B15, ZNF445, KCNT1, RSPH3, GLI4, MYL6, TOMM34, IKZF3, CNDP2, NHP2, CEP63, MRPS10, MYEF2, ICMT, ZNF354A,
ZNF337, BTAF1, CHM, DNAJC5, RSPH1, DNAJB1, BTD, ZNF227, NIFK, TOMM5, TBX1, SF3A3, ACADSB, ZSCAN21, ZDHHC24, TTC39C, RNF149, ZNF837, SNX1, SLC35G1, IFI16, PRKAR2A, CNTROB, RABAC1, PLK4,
DPYD, NEIL2, PSMD4, YWHAB, CRTAM, TRMT10C, BATF2, PIGY, CDK7, PJA1, BYSL, TECR, TM7SF3, DHODH, AMER1, CDC5L, SEC23IP, BIRC5, RBM23, IFT46, ZNF292, CCDC28A, PPM1E, CELF1, TAF8,
GLTP, STXBP6, ZFX, DCAF11, ITCH, FBXL12, DCUN1D5, ZC3H10, LINC00426, DLAT, VPS25, EPB41L5, SLC12A7, MBTPS2, OXSM, SIGLEC5, PLEKHA8P1, CNNM4, SWI5, GLIPR2, PEX6, NR1H2, NOM1, ZNF418, LAMTOR2,
AQR, AIFM1, PPP1R8, ARL6IP1, GTF3C5, ARSK, UTP6, RGS2, CD46, NF2, RPN1, PEDS1, POR, NDUFB8, MON2, AMZ2P1, AFF1, NCKAP1, SC5D, STIL, DDX21, RNU11, TOR1A, HLA-H, LY86,
TP53TG1, ZNF616, DTNA, POGLUT2, MYLIP, NOL10, HSP90AB1, GNS, TIGD6, MRPS16, RAB4A, CDKN3, ZNF585B, FDPS, WDR17, DBT, METAP2, MIR639, LONP2, GLCCI1, QARS, GNB1, RAB24, RNF216, RNASE6,
ALG1, MIR1539, POLH, CEP20, SMAD5, ERV3-1, ANGEL1, CSNK1G3, PHETA1, ELOF1, TAF12, IL12RB1, MICAL3, LAMTOR3, ALKBH4, ATL3, USP20, CCDC22, FBXL6, MED12, TCF3, REXO2, EEF1AKMT2, SNX3, KATNIP,
DNAJC24, RHOT1, TBCCD1, ACSL4, LYPLA1, ANO6, CDC73, GNA11, LDAF1, POLR2B, SLC37A3, FAM131C, SPATA24, XRN1, TMEM170A, ZRANB2, SNX24, PRKCE, WBP11, HM13, HSPA9, SCN3A, EIF4G2, DPM3, USP8,
DCAF10, GGNBP2, TPD52L1, ARCN1, RHOA, SFI1, METAP1, LYSMD1, AP2A2, ANKS6, TTC21A, PCID2, JAK3, UBXN1, CEP85, RRP15, NFKBID, MCOLN3, RPS7, STYK1, UBE2D2, TRAPPC6B, AGFG1, RFC3, MIR3662,
OSBPL1A, PIH1D2, RNF2, ZNF148, REPS2, WDR45B, GALK2, RPTOR, VAC14, ZCCHC9, RCSD1, TMEM126A, TBC1D25, TRIM56, PDRG1, LAMTOR1, VAPB, HSBP1L1, PRKX, ZNF830, PABIR2, ZNF530, ENTPD3-AS1, RRN3, THRAP3,
SNAPC3, NAT9, BLTP3B, MED9, LYPLA2, TMEM183A, HMGN5, CDCA5, HNRNPA3, TSLIG3C, ZNF582, MUC13, WHRN, RAD18, MEF2B, AGGF1, NDUFA9, TXNRD1, PCNT, TIMMDC1, PPP3CC, EIF3M, MIR3928, RUBCN, NLE1,
BIVM, GOLIM4, TMCO1, CCDC88B, FERMT3, DNAJB9, SP2, ATP6V0A2, ASRGL1, ARFGAP1, POLD3, MYO1B, SETX, PSME3, DUSP23, B3GNT2, FPGS, KLHL24, DSCC1, ACTR8, SLC25A16, RPP30, ZNF574, APOO, DIAPH2,
PMS2P3, TMEM160, NBR1, CTC1, ARMCX6, SRRM3, NOL3, CLECL1, SLC2A13, EIF2B3, MIR1538, TAF4, CHERP, RANBP1, HINT3, RNF123, NUDT14, MEAF6, APOL6, CARS1, YTHDC1, WDR27, ZC3H7B, BIN2, HAUS3,
EIF3K, HTT-AS, ZNF572, ADGRG6, ZNF182, CLEC2B, CAPZA2, GHRL, FUBP1, COTL1, RSPH14, SLC4A11, MARCKSL1, LINC00471, DUSP18, JMJD8, IL32, SEPTIN6, SLC38A10, RWDD2A, CCDC25, TUBB2A, KLHL7, DNAJC16, RAB22A,
SLC25A25, NRBF2, FKBP1A, SSR1, NOP14, CDC20, DIRC3, FDX1, CD320, TAF1C, STC2, UACA, TTC38, SDC4, CYB5R5, TMEM91, KLHL28, GATD1, CABIN1, DYNC1LI2, SPECC1, MXD3, CDC42, COMMD4, CDK5RAP3,
AHNAK, NUP93, HSPB1, LAX1, KDM4A, ZNF528, DHX38, MGST3, VPS13C, MLF2, CHTF18, MSANTD4, ZNF554, TELO2, RAD54L, SNURF, CD68, RMI2, MIR4741, ODC1, HNRNPH1, ARF4, CFL2, ATRX, SPDL1,
MAVS, TMEM131L, NFE2L3, EMC2, UNC79, MIEN1, THAP5, ZNF611, COMMD9, RAP2C, AP1S3, DGAT1, BCDIN3D, TSTD1, TMEM156, PLAAT2, TARS1, TRAPPC11, LCP1, SCPEP1, CCR4, SLC60A2, SEC13, DUSP22, SAT1,
METTL15, MRPS7, NFIC, ARV1, CNP, TMLHE, CEACAM1, MIS18BP1, H4C8, SGO1, PAK2, SLC9B1, MARK3, MIEF1, RTN4, MTF2, NOC3L, SOX9, RNF130, APRT, SCNM1, CITED2, WSB1, ZNF155, RPS15,
LIPH, LINC00467, CLN5, CCDC148, EEF2, NDUFV2, SZT2, LGALS9, ZNF317, RTKN2, PIGT, ZBTB37, SMG6, ARRDC2, ZFR, RNU4ATAC, HIF1AN, CALCRL, ARL5A, VPS35, ANP32E, AP3M1, EXOSC4, PPCDC, ZNF431,
MBD2, SEC16A, NDRG3, ANLN, SETD1B, TM7SF2, RPL38, CDAN1, PABPC1L, COX7C, DZANK1, PAQR8, PAF1, TSPAN3, MED8, DCAF6, CEP19, UTP4, APC, RASSF1, COX8A, CSPP1, CHCHD1, SCFD2, SLC25A12,
SLC16A14, NMT1, PANK3, CYSLTR1, ZNF234, SRGAP3, LTV1, XKR8, ADAT3, CMAS, MAN1B1, RPPH1, PEX14, MPHOSPH8, PFDN4, ORC5, PARK7, LIPT1, DHX40, SERINC5, STK11IP, CRB3, SKP2, TMEM74, ATP2A3,
GPS1, ACTN4, ZNF354B, UBE2D4, DEF6, BECN1, EVPLL, FYCO1, FANCL, SNF8, ARMC1, TMEM203, ZNF197, CEP68, BTN3A1, GLB1L, FOXA3, BLOC1S3, NEXMIF, B4GALNT1, YTHDC2, TOMM20, DYRK3, ELP4, HTATSF1,
MOCS2, TSHZ2, SCARB2, INTS1, UBE2G2, APBB3, CD69, BRIP1, ZNF674, HCFC1R1, PAM16, NSDHL, UBE2A, RABGGTB, PAIP2B, APLN, SRGN, PATL2, ZWILCH, TRIM61, ALAD, EXD3, HLF, CCR1, FKBP3,
NOL11, STRAP, CIB2, CFAP70, MIR3191, CLCN4, PNPT1, YIPF5, EXOSC6, ZNF671, EMC6, ZNF287, ACTG1, EZR, TOLLIP, MIR3175, RASGRP4, UBE3D, CPSF1, DMRT2, MRPS31, LEKR1, ACP6, ERRFI1, HSF2,
BOP1, KDM4D, DLEU2, ZNF890P, ZFP41, UBR1, CLNK, IER3, ENY2, TRAPPC4, GINS2, THYN1, HPS3, IRS2, PAICS, DCP1A, FRS2, FNBP1, ABHD12, MYO6, YKT6, GTF2B, PML, LIMD2, COA7,
PTPRU, SDCBP, TFDP2, TCEAL3, PPM1F, E2F5, KCNMA1, UBE2V2, EML1, TLCD3A, PLRG1, ZNF221, HOTAIRM1, L3MBTL2, RECQL5, GNAL, PSMD5, DNAJB6, IRAG1-AS1, PDF, UBAC1, SMYD4, FGF9, OVCA2, PAFAH1B3,
MIR1322, SASH3, DGAT2, FASTK, KIF3A, SHKBP1, TWF1, PEBP1, TUSC2, IL10RB, NKIRAS2, SLC1A5, TTC5, COPS9, TMEM70, ANKRD16, HLTF, MKRN2, KIF2C, NOL7, IL6ST, UBE2D1, RAB11FIP2, TRMT13, ZNF436,
DDX11, RARS1, OTUD7B, MOB1B, EDC4, MRPL22, ZNG1E, YPEL1, USP36, DCBLD1, UBE2V1, SPATA4, UBE2W, NEU3, LATS1, DCTN6, ETV3, EIF3J, TSR1, ZNF562, RELCH, TAF11, DHX15, GATC, PDXDC1,
TTLL13, ZNF800, MTHFR, PGBD4, AKR7A2, NCAPH2, POLR1C, PTCD2, FBXO41, KCTD17, XRRA1, ZNF470, CALHM1, BBS12, USP14, GOLGB1, BPHL, TRAF3IP2-AS1, GTF2A2, FOSL1, SCLY, PRR14, WASHC2EP, ZNF256, PDSS1,
PSPC1, PHACTR4, POLE3, XPO7, VWA1, PFAS, PYROXD1, BBX, STK38, ATP6V1E1, RAD51AP2, NDUFAF1, ATP6V0A1, NELFA, RABGGTA, PMVK, PDS5A, ULK4, TMEM45A, NOP2, LY9, UNC50, ARL2, WDR59, RRS1,
PDGFRB, USP6NL, MIR3180-4, DPH1, TRUB2, WFS1, PPP2R3C, PRICKLE2, AMDHD2, KSR1, SUMO3, TMX3, MFSD11, NSA2, LINC00235, GGT7, NOC2L, TRAF4, DNAJC11, CXCL16, ACTR6, SCAMP3, RAB11A, RPS26, DGCR6L,
DNMBP, CIAO3, FAHD2A, MRPL23, RHOB, NOP56, PRRT3, SRSF11, BMS1P4, EMC4, ARHGAP33, ARL5B, SIK2, ZSCAN20, PALM2AKAP2, TYW3, TMEM101, SENP1, SESTD1, SLC39A11
